GO term: 3'-UTR-mediated mRNA stabilization
Species: Rattus norvegicus
Database: Gene Ontology annotations
Description: An mRNA stabilization process in which one or more RNA-binding proteins associate with the 3'-untranslated region (UTR) of an mRNA.
Identifier: GO:0070935
Synonyms: 3'-untranslated region-mediated mRNA stabilization
Parent terms: is a mRNA stabilization
Aspect: biological process
Evidence codes: IBA biological aspect of ancestor; IDA direct assay; IEA electronic annotation; ISO sequence orthology; ISS sequence or structural similarity

Genes annotated directly (8):
- Rbm10 (RNA binding motif protein 10): acts upstream of or within, ISO
- Zfp36 (zinc finger protein 36): involved in, ISS; ISO
- Elavl4 (ELAV like RNA binding protein 4): involved in, ISS; IBA; ISO
- Boll (boule RNA binding protein): involved in, IBA
- Adarb2 (adenosine deaminase RNA specific B2): involved in, ISS; ISO
- Dazl (deleted in azoospermia-like): involved in, IBA
- Elavl1 (ELAV like RNA binding protein 1): involved in, ISS; IBA; IEA; ISO
- Ptbp1 (polypyrimidine tract binding protein 1): involved in, IDA PMID:11696543

Genes annotated directly: involved in, IEA; ISO (5):
Angel2, Mapkapk2, Myd88, Rbm47, Tardbp

Genes annotated directly: involved in, ISO (6):
- Hnrnpc (heterogeneous nuclear ribonucleoprotein C)
- Tirap (TIR domain containing adaptor protein)
- Nicol1 (NELL2 interacting cell ontogeny regulator 1)
- Hnrnpa0 (heterogeneous nuclear ribonucleoprotein A0)
- Rbm38 (RNA binding motif protein 38)
- L1td1 (LINE-1 type transposase domain containing 1)
